regulation of transforming growth factor beta receptor signaling pathway (GO:0017015)
Danio rerio, FishEnrichr library GO Biological Process 2018

Set type: genes annotated to a Gene Ontology biological process

Genes (17):
- skia (SKI proto-oncogene a)
- tdp2b (tyrosyl-DNA phosphodiesterase 2b)
- rbms3 (RNA binding motif, single stranded interacting protein)
- hsp90ab1 (heat shock protein 90 alpha family class B member 1)
- skib (SKI proto-oncogene b)
- rlim (ring finger protein, LIM domain interacting)
- skilb (SKI-like proto-oncogene b)
- skor1b (SKI family transcriptional corepressor 1b)
- wfikkn2a (info WAP, follistatin/kazal, immunoglobulin, kunitz and netrin domain containing 2a)
- znf703 (zinc finger protein 703)
- ids (iduronate 2-sulfatase)
- tgif1 (TGFB-induced factor homeobox 1)
- skor2 (SKI family transcriptional corepressor 2)
- skila (SKI-like proto-oncogene a)
- ppm1bb (protein phosphatase, Mg2+/Mn2+ dependent, 1Bb)
- wfikkn2b (WAP, follistatin/kazal, immunoglobulin, kunitz and netrin domain containing 2b)
- skor1a (SKI family transcriptional corepressor 1a)
